# PMC6053318 F2

Organism: Homo sapiens
Source: Enrichr library PFOCR Pathways 2023
Set type: genes read from a pathway figure of a published paper
Resource: https://pfocr.wikipathways.org/

Genes (14):
- RPS6 (ribosomal protein S6)
- PTEN (phosphatase and tensin homolog)
- MLST8 (MTOR associated protein MLST8)
- IRS1 (insulin receptor substrate 1)
- MDM2 (MDM2 proto-oncogene)
- PDK1 (pyruvate dehydrogenase kinase 1)
- BAD (BCL2 associated agonist of cell death)
- EVL (Enah/Vasp-like)
- TSC2 (TSC complex subunit 2)
- RHEB (Ras homolog, mTORC1 binding)
- TSC1 (TSC complex subunit 1)
- RICTOR (RPTOR independent companion of MTOR complex 2)
- SRL (sarcalumenin)
- MTOR (mechanistic target of rapamycin kinase)

Study: PMC6053318
